GCN2-mediated signaling
Candida parapsilosis CDC317, Gene Ontology annotations

A series of reactions in which a signal is passed on to downstream proteins within the cell via GCN2 (also known as EIF2AK4), an intracellular protein kinase that is activated by stress signals, such as amino acid starvation.

Identifier: GO:0140469
Synonyms: EIF2AK4-mediated signaling
Parent terms: is a integrated stress response signaling
Aspect: biological process
Evidence codes: IEA electronic annotation

Genes annotated directly (1):
- ASC1 (40S ribosomal protein RACK1): acts upstream of or within, IEA
